mitotic sister chromatid biorientation (GO:1990758)
Homo sapiens, miEAA, GO Annotations indirect mature

microRNAs (10):
- hsa-miR-557
- hsa-miR-4323
- hsa-miR-3680-3p
- hsa-miR-507
- hsa-miR-129-5p
- hsa-miR-142-3p
- hsa-miR-29b-1-5p
- hsa-miR-450b-5p
- hsa-miR-4758-3p
- hsa-miR-140-3p
